Kidney_Doghman07_98genes
Homo sapiens, GeneSigDB

Supplementary Table I. Transcripts significantly regulated in H295R cells upon SF-1 overexpression.

Tissue: Kidney
Study organism: Human
Platform: Agilent Mouse oligonucleotide microarrays
Source paper: PMID 17761949, TableS11

Genes (69):
- EMID1 (EMI domain containing 1)
- NPTX2 (neuronal pentraxin 2)
- DAAM2 (dishevelled associated activator of morphogenesis 2)
- BMP6 (bone morphogenetic protein 6)
- DDIT4L (DNA damage inducible transcript 4 like)
- AKR1B1 (aldo-keto reductase family 1 member B)
- COL15A1 (collagen type XV alpha 1 chain)
- CDH22 (cadherin 22)
- SLC16A10 (solute carrier family 16 member 10)
- CHAD (chondroadherin)
- HES6 (hes family bHLH transcription factor 6)
- PLXNB2 (plexin B2)
- GATA3 (GATA binding protein 3)
- ACSL6 (acyl-CoA synthetase long chain family member 6)
- ETV1 (ETS variant transcription factor 1)
- EML1 (EMAP like 1)
- PDGFD (platelet derived growth factor D)
- PTPRZ1 (protein tyrosine phosphatase receptor type Z1)
- PXYLP1 (2-phosphoxylose phosphatase 1)
- SCEL (sciellin)
- LCP1 (lymphocyte cytosolic protein 1)
- SORL1 (sortilin related receptor 1)
- DCBLD2 (discoidin, CUB and LCCL domain containing 2)
- TNFRSF19 (TNF receptor superfamily member 19)
- CYP3A7 (cytochrome P450 family 3 subfamily A member 7)
- RIMS3 (regulating synaptic membrane exocytosis 3)
- CCND3 (cyclin D3)
- COL11A1 (collagen type XI alpha 1 chain)
- MTCL1 (microtubule crosslinking factor 1)
- AXL (AXL receptor tyrosine kinase)
- RAB31 (RAB31, member RAS oncogene family)
- PJA1 (praja ring finger ubiquitin ligase 1)
- COL18A1 (collagen type XVIII alpha 1 chain)
- PDK4 (pyruvate dehydrogenase kinase 4)
- IFIT3 (interferon induced protein with tetratricopeptide repeats 3)
- ATP1B1 (ATPase Na+/K+ transporting subunit beta 1)
- PPP2R5A (protein phosphatase 2 regulatory subunit B'alpha)
- SHISAL1 (shisa like 1)
- CCN3 (cellular communication network factor 3)
- TM7SF3 (transmembrane 7 superfamily member 3)
- NR0B1 (nuclear receptor subfamily 0 group B member 1)
- VAV2 (vav guanine nucleotide exchange factor 2)
- ITGA1 (integrin subunit alpha 1)
- HSPB7 (heat shock protein family B (small) member 7)
- APOA1 (apolipoprotein A1)
- CIDEA (cell death inducing DFFA like effector a)
- ABCA3 (ATP binding cassette subfamily A member 3)
- EPAS1 (endothelial PAS domain protein 1)
- FGF13 (fibroblast growth factor 13)
- SERPINA5 (serpin family A member 5)
- TBC1D13 (TBC1 domain family member 13)
- TUBB (tubulin beta class I)
- AMIGO2 (adhesion molecule with Ig like domain 2)
- SULT2A1 (sulfotransferase family 2A member 1)
- CCM2L (CCM2 like scaffold protein)
- FATE1 (fetal and adult testis expressed 1)
- HSD11B2 (hydroxysteroid 11-beta dehydrogenase 2)
- DUSP6 (dual specificity phosphatase 6)
- CDKN2D (cyclin dependent kinase inhibitor 2D)
- ENPP2 (ectonucleotide pyrophosphatase/phosphodiesterase 2)
- PPP1R13B (protein phosphatase 1 regulatory subunit 13B)
- TMOD1 (tropomodulin 1)
- SLC31A2 (solute carrier family 31 member 2)
- SHOX (SHOX homeobox)
- AKAP7 (A-kinase anchoring protein 7)
- NXN (nucleoredoxin)
- CYP21A2 (cytochrome P450 family 21 subfamily A member 2)
- SYTL2 (synaptotagmin like 2)
- FXYD6 (FXYD domain containing ion transport regulator 6)
